Organism: Mus musculus (genes given as human orthologs)
Source: Harmonizome dataset MPO Gene-Phenotype Associations
Set type: phenotype
Association: gene-phenotype associations from phenotyping studies of knockout mice
Measurement: association by various assays depending on phenotype

Genes (15):
- DCT (dopachrome tautomerase)
- DTNBP1 (dystrobrevin binding protein 1)
- GPNMB (glycoprotein nmb)
- HPS1 (HPS1 biogenesis of lysosomal organelles complex 3 subunit 1)
- HPS3 (HPS3 biogenesis of lysosomal organelles complex 2 subunit 1)
- KDM8 (lysine demethylase 8 (putative))
- LYST (lysosomal trafficking regulator)
- MITF (melanocyte inducing transcription factor)
- PITX3 (paired like homeodomain 3)
- RAB38 (RAB38, member RAS oncogene family)
- SLC24A5 (solute carrier family 24 member 5)
- TMC8 (transmembrane channel like 8)
- TYR (tyrosinase)
- TYRP1 (tyrosinase related protein 1)
- VPS33A (VPS33A core subunit of CORVET and HOPS complexes)

Gene list: abnormal iris pigmentation
Abnormal pigmentation of the iris. (Human Phenotype Ontology, HP_0008034)
Link: http://www.informatics.jax.org/searches/Phat.cgi?id=MP:0005102
